Organism: Homo sapiens
Source: Enrichr library Rummagene transcription factors
Set type: gene sets mined from supplementary tables of open-access papers
Resource: https://rummagene.com/

Genes (10):
IGF1, CACNB2, LIMK1, ITPKB, CALM2, LPAR1, CA2, BRAF, PLA2G2A, PNLIP

Gene set: PMC3102637-1471-2105-12-99-S2.XLSX-11 Sigpathways In AA P 0 001-Unnamed 66 TEAD1
Study: PMC3102637
